Organism: Homo sapiens
Source: Rat Genome Database disease ontology annotations
Evidence codes: IAGP association of genotype and phenotype; ISS sequence or structural similarity

Genes annotated directly (1):
- REEP6 (receptor accessory protein 6): IAGP from ClinVar; IAGP from OMIM; IAGP from ClinVar PMID:25741868; 3 more

Disease: retinitis pigmentosa 77
A retinitis pigmentosa that has material basis in mutation in the REEP6 gene on chromosome 19p13.
Identifier: DOID:0080350
Synonyms: REEP6-RELATED CONDITION; REEP6-RELATED DISORDERS; RP77
Parent terms: is a autosomal recessive disease; is a retinitis pigmentosa
